epithelial cilium movement involved in determination of left/right asymmetry (GO:0060287)
Homo sapiens, miEAA, GO Annotations indirect mature

microRNAs (89):
- hsa-miR-544a
- hsa-miR-4757-5p
- hsa-miR-124-3p
- hsa-miR-19b-1-5p
- hsa-miR-128-3p
- hsa-miR-6843-3p
- hsa-miR-6831-5p
- hsa-miR-4755-3p
- hsa-miR-3662
- hsa-miR-3187-3p
- hsa-miR-642a-3p
- hsa-miR-133b
- hsa-miR-507
- hsa-miR-1208
- hsa-miR-8064
- hsa-miR-6828-3p
- hsa-miR-3121-5p
- hsa-miR-3646
- hsa-miR-6744-3p
- hsa-miR-4640-5p
- hsa-miR-4428
- hsa-miR-450b-5p
- hsa-miR-1264
- hsa-miR-6773-5p
- hsa-miR-17-5p
- hsa-miR-4451
- hsa-miR-548s
- hsa-miR-4668-5p
- hsa-miR-892c-3p
- hsa-miR-642b-3p
- hsa-miR-557
- hsa-miR-4715-3p
- hsa-miR-3922-3p
- hsa-miR-514b-3p
- hsa-miR-148b-3p
- hsa-miR-6832-5p
- hsa-miR-4698
- hsa-miR-19b-2-5p
- hsa-miR-8073
- hsa-miR-221-5p
- hsa-miR-6738-3p
- hsa-miR-222-5p
- hsa-miR-421
- hsa-miR-6508-3p
- hsa-miR-515-5p
- hsa-miR-3925-5p
- hsa-miR-6724-5p
- hsa-miR-6757-3p
- hsa-miR-192-5p
- hsa-miR-3123
- hsa-miR-3176
- hsa-miR-615-3p
- hsa-miR-5695
- hsa-miR-5587-5p
- hsa-miR-4742-3p
- hsa-miR-892c-5p
- hsa-miR-588
- hsa-miR-4676-3p
- hsa-miR-519d-5p
- hsa-miR-376a-3p
- hsa-miR-26b-5p
- hsa-miR-4435
- hsa-miR-3680-3p
- hsa-miR-452-5p
- hsa-miR-335-3p
- hsa-miR-6740-5p
- hsa-miR-6848-3p
- hsa-miR-4701-5p
- hsa-miR-6131
- hsa-miR-3166
- hsa-miR-758-3p
- hsa-miR-335-5p
- hsa-miR-3117-5p
- hsa-miR-6071
- hsa-miR-342-3p
- hsa-miR-215-5p
- hsa-miR-3663-5p
- hsa-miR-3927-3p
- hsa-miR-3919
- hsa-miR-4709-5p
- hsa-miR-514a-3p
- hsa-miR-19a-5p
- hsa-miR-3124-3p
- hsa-miR-4781-3p
- hsa-miR-4726-5p
- hsa-miR-519e-5p
- hsa-miR-6878-3p
- hsa-miR-133a-3p
- hsa-miR-3977
